# Infection by Aspergillus fumigatus

Organism: Homo sapiens
Source: DisGeNET, all sources
Class: Disease or Syndrome

Score below 0.1, mostly text-mined (11):
- PTX3 (pentraxin 3)
- HIF1A (hypoxia inducible factor 1 subunit alpha)
- IFNG (interferon gamma)
- IL10 (interleukin 10)
- IL17A (interleukin 17A)
- MBL2 (mannose binding lectin 2)
- SFTPD (surfactant protein D)
- NTN1 (netrin 1)
- CLEC4E (C-type lectin domain family 4 member E)
- TREM1 (triggering receptor expressed on myeloid cells 1)
- CLEC6A (C-type lectin domain containing 6A)

UMLS: C0276655
